Organism: Dictyostelium discoideum
Source: Gene Ontology annotations
Aspect: biological process
Evidence codes: IDA direct assay; IMP mutant phenotype

Genes annotated directly (1):
- gskA (GSK family protein kinase): involved in, IMP (has input dstA) PMID:11032815; IMP (has input DDB_G0291342) PMID:22944283; IDA (has input gtaC) PMID:24653039

GO term: positive regulation of protein export from nucleus
Any process that activates or increases the frequency, rate or extent of directed movement of proteins from the nucleus into the cytoplasm.
Identifier: GO:0046827
Synonyms: positive regulation of protein export from cell nucleus; positive regulation of protein export out of nucleus; positive regulation of protein transport from nucleus to cytoplasm; positive regulation of protein-nucleus export; up regulation of protein export from nucleus; up-regulation of protein export from nucleus
Parent terms: is a positive regulation of nucleocytoplasmic transport; is a regulation of protein export from nucleus; is a positive regulation of intracellular protein transport
Regulates: positively regulates protein export from nucleus
